# ZNF17 (zinc finger protein 17)

Organism: Homo sapiens
Source: ChEA3 tissue library, circulatory
Content: genes co-expressed with the factor in samples of this tissue

Co-expressed genes (300):
FCF1P7, ZNF569, CLPS, TMPRSS11A, NDUFB9P1, HIGD1AP3, RPL39P28, EMX1, KLF3P1, C1GALT1P1, SSX5, OR4F13P, TMPRSS11CP, ILDR1, SUGT1P2, ZAR1L, SULT6B1, EFCAB14P1, TRAJ4, HIGD1AP14, TRAV5, MTCO2P33, C1DP4, RP11-589N15.1, LAIR2,
GARIN4, RP11-790I12.6, RPSAP73, RNF43, RP11-63A23.2, RP11-704M14.2, GPR55, RP11-829H16.1, TMPOP1, CTD-2200P10.3, FCGR1CP, AC074338.4, PTP4A1P5, RP11-618I10.3, SMIM11P1, RP3-477M7.5, CYCSP1, SETP7, RP11-420K14.1, RPL17P11, MRPL40P1, H2BC2P, RP11-164O23.5, RP11-158I9.1, RP11-141C7.5,
RP11-834C11.12, RP11-622A1.1, GOLGA8F, RP11-102M11.1, OR10AA1P, RPL37P10, RPL21P24, GFI1, RP11-791G16.5, CCL8, AC004920.2, RP11-178C3.1, DPPA5P1, RP11-331H13.1, CTD-2006C1.13, FRMD8P1, RPL37P1, RP11-190C22.1, MYBPC2, EIF4E2P2, TPSD1, RPS29P12, CTD-2057J6.2, GS1-115M3.4, DIRC3,
CYCSP30, HMGB3P18, CTD-2647E9.1, AGGF1P6, FADS2B, ITIH4, BAAT, RPL31P9, CYCSP44, AL132640.1, CTD-2309H9.4, RP6-22P16.1, NCF1B, FOXE1, TRAJ32, HMGN2P9, BARX1, RPL35P6, CTD-2353N24.1, TMEM114, GPATCH11P1, CYCSP43, OR2T11, SH3GL3, SMIM35,
KLF2P1, C19orf38, AOC1, FFAR1, NDUFS5P3, RP13-198D9.4, RPL13AP, RP11-156G14.6, RP11-820K3.3, TRBJ2-1, AC009362.2, CEACAM4, CTD-2509G16.1, MRPS18CP4, RP11-14K2.1, AC007325.1, CNBD2, GPR19, HMGN2P34, AC007679.4, XTBD1P2, RP11-561N12.2, CPA3, RP11-366M4.17, CTC-398G3.1,
RP11-68I18.2, RP11-446P9.1, NRN1L, CYCSP28, ZNF735, RP11-457M11.6, CTC-470C15.1, LGALS7B, AC006042.8, CRLF2, RP11-1217F2.1, EIF1P1, AL049794.1, LAMTOR3P2, RPS19P1, RPL37P2, RPS26P43, RP11-402P6.6, SKAP1, RPS15AP18, SDR42E2, RPL30P11, RPL21P122, RP11-3K24.2, RPL39P33,
CTD-3066C23.1, RPL31P7, FOXH1, HCG4P11, FAM238A, NEURL1, FAM133CP, RP11-480N24.4, RP5-1174J21.1, RPS19P3, RP11-174N3.4, AGGF1P9, RP4-799P18.5, MTCO3P8, GOLGA8G, UBE2V1P3, NDUFB4P12, GZMA, HIGD1AP12, AC092651.1, EIF3KP3, RP13-444K19.1, SNRPEP5, ASGR2, AC025750.5,
RP1-273G13.2, RP11-268I9.4, RPL31P12, GPR42, FAM178B, AURKAP1, TRAJ50, RPS15AP1, ATP5MKP1, C1DP3, CST5, AC007389.2, HMGN2P24, CTD-2299I21.1, CICP12, POLR3GP1, RP5-1118D24.2, TCHH, RP11-410C4.1, A1CF, ARL6IP1P2, HMGB1P19, CYB5AP4, RP11-366M4.15, RPL18AP15,
TTLL10, RPL23AP38, RP4-814D15.2, WNT10B, C1DP2, FAT2, SLC39A5, TERB1, SLC18A2, RP5-882O7.1, SRRM1P3, RP11-1094M14.7, RPL23AP16, RP11-973N13.5, AC068044.1, H3P36, RP11-159F24.2, AF241726.2, IFITM8P, RP11-15P13.1, PCDHB15, ZNF679, CTXND1, SYTL3, RP11-709A23.2,
AC108059.2, RPS20P1, RP11-388B24.4, ZNF10, RP5-875O13.6, EIF4A1P12, RP11-699A7.1, ZDHHC11B, CHMP4BP1, HMGN2P30, RPS15AP17, TEKT3, DGKB, CYP21A2, FUT3, LYSMD2, MED28P4, RASAL1, RP11-214O14.1, RP11-142L4.2, SLC7A5P1, RPL31P28, TMSB4XP2, GS1-124K5.2, CTD-3092A11.1,
RPS17P14, SYCP2, RP11-76H14.2, FTH1P22, PAEP, RP11-10F11.4, BIK, RP5-828K20.1, BNIP3P1, RPS27P20, AL355480.4, WNT10A, NDUFB9P2, MARK2P4, SNTN, TRGV4, CLNK, ELOCP33, AC007906.1, MS4A2, PVRIG, IL2, MIA, EIF1P6, RP11-158D2.1,
HTR5BP, RP11-302F12.4, MIOX, AC093142.2, RP11-78H18.2, AC139085.2, PNRC2P1, RP11-741G21.1, RP5-1099D15.1, KLRC1, RP11-271C24.3, AC098831.4, ATP5PDP2, MORF4L1P5, LINC03040, RPL34P18, AL353662.1, FBXO16, ELOCP29, CALM1P2, BP-2168N6.3, SPAG11B, CYCSP20, HMGN2P10, CXCR6
